estrogen receptor-negative breast cancer
Caenorhabditis elegans, Alliance of Genome Resources disease annotations

A hormone receptor-negative breast cancer that is characterized by the absence of estrogen receptors.

Identifier: DOID:0060076
Parent terms: is a hormone receptor-negative breast cancer
Evidence codes: IEA electronic annotation

Associated genes (2):
- hpo-19 (NADH-cytochrome b5 reductase): marker via orthology, IEA based on CYB5R3 (Hsa)
- T05H4.4 (NADH-cytochrome b5 reductase): marker via orthology, IEA based on CYB5R3 (Hsa)
